# sensory organ morphogenesis

Organism: Homo sapiens
Source: Harmonizome dataset GO Biological Process Annotations 2015
Set type: biological process

Morphogenesis of a sensory organ. A sensory organ is defined as a tissue or set of tissues that work together to receive and transmit signals from external or internal stimuli. Morphogenesis is the process in which anatomical structures are generated and organized. Organs are commonly observed as visibly distinct structures, but may also exist as loosely associated clusters of cells that work together to perform a specific function or functions. (Gene Ontology, GO_0090596)

Genes (51):
ALDH1A3, AQP1, AQP5, AXIN1, BAK1, BAX, BMP7, COL5A1, COL5A2, COL8A1, COL8A2, CYP26B1, EPHB1, EPHB2, FOXF2, FOXL2, GAS1, GDF11, GJB6, GLI3, HIPK1, HIPK2, HMGN1, HOXC13, IFT122,
IHH, KDM2B, KRT13, LRP5, LRP6, MFN2, NF1, NIPBL, PAX6, RARB, RARG, RING1, SHROOM2, SKI, SP1, SP3, STRA6, TBX1, TBX2, TENM3, TH, VAX2, VEGFA, WDR19, YY1,
ZEB1

Link: http://amigo.geneontology.org/amigo/term/GO:0090596
